Organism: Xenopus laevis
Source: Gene Ontology annotations
Aspect: molecular function
Evidence codes: IEA electronic annotation

Genes annotated directly: enables, IEA (13):
gabra6.S gabrb3.L gabrg2.L gabrb3.S gabrr2.L gabra5.S gabrb1.L gabra5.L gabrr2.S XB5799637.L gabra2.S gabrb2.L gabra2.L

GO term: GABA-A receptor activity
Combining with the amino acid gamma-aminobutyric acid (GABA, 4-aminobutyrate) to initiate a change in cell activity. GABA-A receptors function as chloride channels.
Identifier: GO:0004890
Synonyms: ionotropic GABA receptor activity
Parent terms: is a GABA receptor activity
